Lake Et al.Science.In3 Brain Human
Homo sapiens, Enrichr library CellMarker 2024

Set type: marker genes of a cell type
Resource: http://bio-bigdata.hrbmu.edu.cn/CellMarker/

Genes (12):
- SLC6A11 (solute carrier family 6 member 11)
- SHISA8 (shisa family member 8)
- CYP1A1 (cytochrome P450 family 1 subfamily A member 1)
- SCTR (secretin receptor)
- IGFBP5 (insulin like growth factor binding protein 5)
- KMO (kynurenine 3-monooxygenase)
- SLC12A7 (solute carrier family 12 member 7)
- SYT2 (synaptotagmin 2)
- RYR3 (ryanodine receptor 3)
- EXPH5 (exophilin 5)
- EMID1 (EMI domain containing 1)
- PREX1 (phosphatidylinositol-3,4,5-trisphosphate dependent Rac exchange factor 1)
